breast epithelium
Homo sapiens, TISSUES (Jensen lab), knowledge channel; confidence from 1 to 5

Identifier: BTO:0001428
Parent terms: is a epithelium; part of breast
Child terms with annotated genes: mammary epithelium (3)
Aspect: BrendaTissueOBO

Genes annotated directly (3):
- S100A2 (S100 calcium binding protein A2): confidence 4, UniProtKB-RC
- RBCK1 (RANBP2-type and C3HC4-type zinc finger containing 1): confidence 4, UniProtKB-RC
- KIAA1217 (KIAA1217): confidence 4, UniProtKB-RC
